Organism: Homo sapiens
Source: Enrichr library DisGeNET
Set type: genes associated with a disease
Resource: https://www.disgenet.org

Genes (9):
CALCA ESR1 FHL5 HTR2A LRP1 PRDM16 SUGCT TGFBR2 TRPM8

Gene set: Acute Confusional Migraine
